Organism: Homo sapiens
Source: Harmonizome dataset HMDB Metabolites of Enzymes
Set type: metabolite
Association: protein-metabolite associations by manual literature curation
Measurement: association by literature curation

Genes (34):
- APOA1 (apolipoprotein A1)
- APOA4 (apolipoprotein A4)
- APOA5 (apolipoprotein A5)
- APOB (apolipoprotein B)
- APOC3 (apolipoprotein C3)
- APOE (apolipoprotein E)
- CD36 (CD36 molecule (CD36 blood group))
- CEL (carboxyl ester lipase)
- CES1 (carboxylesterase 1)
- CETP (cholesteryl ester transfer protein)
- CPT1A (carnitine palmitoyltransferase 1A)
- CPT1B (carnitine palmitoyltransferase 1B)
- CPT2 (carnitine palmitoyltransferase 2)
- DGAT1 (diacylglycerol O-acyltransferase 1)
- DGAT2 (diacylglycerol O-acyltransferase 2)
- LIPA (lipase A, lysosomal acid type)
- LIPC (lipase C, hepatic type)
- LIPE (lipase E, hormone sensitive type)
- LIPF (lipase F, gastric type)
- LIPG (lipase G, endothelial type)
- LPL (lipoprotein lipase)
- MGLL (monoglyceride lipase)
- MOGAT1 (monoacylglycerol O-acyltransferase 1)
- MOGAT2 (monoacylglycerol O-acyltransferase 2)
- MOGAT3 (monoacylglycerol O-acyltransferase 3)
- MTTP (microsomal triglyceride transfer protein)
- P4HB (prolyl 4-hydroxylase subunit beta)
- PLB1 (phospholipase B1)
- PNLIP (pancreatic lipase)
- PNLIPRP1 (pancreatic lipase related protein 1)
- PNLIPRP2 (pancreatic lipase related protein 2 (gene/pseudogene))
- PNPLA3 (patatin like domain 3, 1-acylglycerol-3-phosphate O-acyltransferase)
- PNPLA4 (patatin like domain 4, phospholipase and triacylglycerol lipase)
- SLC27A1 (solute carrier family 27 member 1)

Gene set: TG(20:4(5Z,8Z,11Z,14Z)/20:2n6/20:4(8Z,11Z,14Z,17Z))
Link: http://www.hmdb.ca/metabolites/HMDB54205
